clathrin coat of coated pit
Homo sapiens, Gene Ontology annotations

The coat found on coated pits and the coated vesicles derived from coated pits; comprises clathrin and the AP-2 adaptor complex.

Identifier: GO:0030132
Parent terms: is a clathrin coat; is a plasma membrane protein complex; part of clathrin-coated pit
Child terms with annotated genes: AP-2 adaptor complex (12)
Aspect: cellular component
Evidence codes: IBA biological aspect of ancestor; IDA direct assay; IEA electronic annotation; ISS sequence or structural similarity

Genes annotated directly (7):
- CLTA (clathrin light chain A): part of, IEA
- CLTB (clathrin light chain B): part of, IEA
- CLTC (clathrin heavy chain): part of, IEA
- EPS15 (epidermal growth factor receptor pathway substrate 15): part of, IBA; IEA
- EPS15L1 (epidermal growth factor receptor pathway substrate 15 like 1): part of, IBA; IEA
- PICALM (phosphatidylinositol binding clathrin assembly protein): part of, IDA PMID:10436022; IDA PMID:16262731
- SYNJ1 (synaptojanin 1): part of, ISS (part of retina) PMID:9428629

Further genes annotated to more specific terms (11):
- STON1 (stonin 1)
- BTBD8 (BTB domain containing 8)
- AP2A1 (adaptor related protein complex 2 subunit alpha 1)
- STON2 (stonin 2)
- AP2B1 (adaptor related protein complex 2 subunit beta 1)
- AP2S1 (adaptor related protein complex 2 subunit sigma 1)
- SGIP1 (SH3GL interacting endocytic adaptor 1)
- TBC1D5 (TBC1 domain family member 5)
- SLC18A3 (solute carrier family 18 member A3)
- AP2M1 (adaptor related protein complex 2 subunit mu 1)
- AP2A2 (adaptor related protein complex 2 subunit alpha 2)
